DNA-templated transcription elongation
Arabidopsis thaliana, Gene Ontology annotations

The extension of an RNA molecule after transcription initiation and promoter clearance at a DNA-dependent RNA polymerase promoter by the addition of ribonucleotides catalyzed by an RNA polymerase.

Identifier: GO:0006354
Synonyms: DNA-dependent transcription, elongation; DNA-templated transcription, elongation; transcription elongation, DNA-dependent; transcriptional elongation, DNA-dependent
Parent terms: is a RNA biosynthetic process; part of DNA-templated transcription
Child terms with annotated genes: maintenance of transcriptional fidelity during transcription elongation (2); transcription elongation by RNA polymerase I (9); transcription elongation by RNA polymerase II (22)
Aspect: biological process
Evidence codes: IBA biological aspect of ancestor; IDA direct assay; IEA electronic annotation; TAS traceable author statement

Genes annotated directly (2):
- AT5G64170 (dentin sialophosphoprotein-like protein): acts upstream of or within, IDA PMID:29618629 | involved in, IBA
- rpoB (RNA polymerase beta subunit): acts upstream of or within, TAS PMID:9161043 | involved in, IBA

Genes annotated directly: involved in, IEA (4):
- GTA2 (global transcription factor group A2)
- PTAC13 (plastid transcriptionally active 13)
- AT2G34210 (Transcription elongation factor Spt5)
- KTF1 (kow domain-containing transcription factor 1)

Genes annotated directly: involved in, IBA (7):
- AT3G12320 (uncharacterized protein)
- AT3G54500 (agglutinin-like protein)
- AT5G06980 (uncharacterized protein)
- NRPB2 (DNA-directed RNA polymerase family protein)
- NRPC2 (nuclear RNA polymerase C2)
- NRPD2A (nuclear RNA polymerase D2A)
- NRPD2B (nuclear RNA polymerase D2B)

Further genes annotated to more specific terms (28):
- AT1G71080 (RNA polymerase II transcription elongation factor)
- PHP (PLANT HOMOLOGOUS TO PARAFIBROMIN)
- AT5G46030 (transcription elongation factor-like protein)
- AT1G63210 (Transcription elongation factor Spt6)
- AT3G13940 (DNA binding / DNA-directed RNA polymerase)
- HAG1 (histone acetyltransferase of the GNAT family 1)
- NRPB5 (Eukaryotic rpb5 RNA polymerase subunit family protein)
- ELF7 (hydroxyproline-rich glycoprotein family protein)
- ELF8 (binding protein)
- GTB1 (global transcription factor group B1)
- AT2G42780 (transcription elongation factor B polypeptide)
- EER5 (proteasome family protein)
- TFIIS (transcript elongation factor IIS)
- RPB5D (RNA polymerase II fifth largest subunit, D)
- SPT16 (global transcription factor C)
- RPC14 (RNApolymerase 14 kDa subunit)
- AT3G16680 (DNA binding / DNA-directed RNA polymerase)
- NRPB9A (RNA polymerases M/15 Kd subunit)
- AT5G38050 (RNA polymerase II transcription elongation factor)
- AT5G08565 (Transcription initiation Spt4-like protein)
- SPT42 (SPT4 homolog 2)
- RPB5E (RNA polymerase II fifth largest subunit, E)
- NRPB9B (RNA polymerases M/15 Kd subunit)
- RPB5C (RNA polymerase II fifth largest subunit, C)
- NRPE5 (Eukaryotic rpb5 RNA polymerase subunit family protein)
- NRPA2 (nuclear RNA polymerase A2)
- AT3G27100 (transcription/mRNA export factor)
- VIP4 (leo1-like family protein)
